Set: PMC8542838-fimmu-12-742542.nxml--DUB ZUP1
Species: Homo sapiens
Database: Enrichr library Rummagene transcription factors
Study: PMC8542838
Set type: gene sets mined from supplementary tables of open-access papers
Resource: https://rummagene.com/

Genes (66):
- BRCC3 (BRCA1/BRCA2-containing complex subunit 3)
- ZC3H12A (zinc finger CCCH-type containing 12A)
- USP49 (ubiquitin specific peptidase 49)
- USP17L27 (ubiquitin specific peptidase 17 like family member 27)
- USP17L10 (ubiquitin specific peptidase 17 like family member 10)
- USP17L28 (ubiquitin specific peptidase 17 like family member 28)
- USP17L4 (ubiquitin specific peptidase 17 like family member 4)
- USP17L30 (ubiquitin specific peptidase 17 like family member 30)
- USP19 (ubiquitin specific peptidase 19)
- OTUD7B (OTU deubiquitinase 7B)
- USP29 (ubiquitin specific peptidase 29)
- OTUB2 (OTU deubiquitinase, ubiquitin aldehyde binding 2)
- USP20 (ubiquitin specific peptidase 20)
- UCHL1 (ubiquitin C-terminal hydrolase L1)
- USP39 (ubiquitin specific peptidase 39)
- ATXN3 (ataxin 3)
- USP27X (ubiquitin specific peptidase 27 X-linked)
- USP17L24 (ubiquitin specific peptidase 17 like family member 24)
- USP41P (ubiquitin specific peptidase 41, pseudogene)
- MYSM1 (Myb like, SWIRM and MPN domains 1)
- OTUD4 (OTU deubiquitinase 4)
- USP31 (ubiquitin specific peptidase 31)
- JOSD1 (Josephin domain containing 1)
- USP12 (ubiquitin specific peptidase 12)
- USP17L26 (ubiquitin specific peptidase 17 like family member 26)
- USP17L19 (ubiquitin specific peptidase 17 like family member 19)
- USP17L7 (ubiquitin specific peptidase 17 like family member 7)
- USP17L12 (ubiquitin specific peptidase 17 like family member 12)
- USP3 (ubiquitin specific peptidase 3)
- OTUD5 (OTU deubiquitinase 5)
- USP14 (ubiquitin specific peptidase 14)
- USP13 (ubiquitin specific peptidase 13)
- TNFAIP3 (TNF alpha induced protein 3)
- USP17L2 (ubiquitin specific peptidase 17 like family member 2)
- USP1 (ubiquitin specific peptidase 1)
- USP17L15 (ubiquitin specific peptidase 17 like family member 15)
- CYLD (CYLD lysine 63 deubiquitinase)
- USP17L25 (ubiquitin specific peptidase 17 like family member 25)
- OTUD1 (OTU deubiquitinase 1)
- USP21 (ubiquitin specific peptidase 21)
- USP44 (ubiquitin specific peptidase 44)
- OTUD3 (OTU deubiquitinase 3)
- USP17L8 (ubiquitin specific peptidase 17 like family member 8)
- USP15 (ubiquitin specific peptidase 15)
- USP17L29 (ubiquitin specific peptidase 17 like family member 29)
- USP25 (ubiquitin specific peptidase 25)
- USP17L1 (ubiquitin specific peptidase 17 like family member 1)
- USP18 (ubiquitin specific peptidase 18)
- OTUB1 (OTU deubiquitinase, ubiquitin aldehyde binding 1)
- COPS5 (COP9 signalosome subunit 5)
- USP17L18 (ubiquitin specific peptidase 17 like family member 18)
- UCHL3 (ubiquitin C-terminal hydrolase L3)
- USP17L13 (ubiquitin specific peptidase 17 like family member 13)
- USP17L5 (ubiquitin specific peptidase 17 like family member 5)
- USP17L6P (ubiquitin specific peptidase 17 like family member 6, pseudogene)
- USP17L3 (ubiquitin specific peptidase 17 like family member 3)
- USP17L22 (ubiquitin specific peptidase 17 like family member 22)
- USP22 (ubiquitin specific peptidase 22)
- USP5 (ubiquitin specific peptidase 5)
- USP17L21 (ubiquitin specific peptidase 17 like family member 21)
- USP38 (ubiquitin specific peptidase 38)
- USP17L11 (ubiquitin specific peptidase 17 like family member 11)
- USP17L17 (ubiquitin specific peptidase 17 like family member 17)
- USP4 (ubiquitin specific peptidase 4)
- USP17L20 (ubiquitin specific peptidase 17 like family member 20)
- USP7 (ubiquitin specific peptidase 7)
